Organism: Gallus gallus
Source: Gene Ontology annotations
Aspect: biological process
Evidence codes: IBA biological aspect of ancestor; IEA electronic annotation; ISS sequence or structural similarity

Genes annotated directly (3):
- HSPD1 (heat shock protein family D (Hsp60) member 1): involved in, IBA; IEA
- LCK (LCK proto-oncogene, Src family tyrosine kinase): involved in, IEA; ISS
- THY1 (Thy-1 cell surface antigen): involved in, ISS

Genes annotated directly: involved in, IBA (11):
A0A8V0X9R3, B2M, BLB1, BLB2, DMA, DMB1, DMB2, MHCY2B1, MHCY2B2, MHCY2B7, P23068

Genes annotated directly: involved in, IEA (7):
CARD11, CD47, FBXO38, KLHL22, LOC101748987, TNFSF11, YWHAG

Further genes annotated to more specific terms (58):
- TRAF6 (TNF receptor associated factor 6)
- CD276 (CD276 molecule)
- PCASP1 (paracaspase 1)
- GLI3 (GLI family zinc finger 3)
- RUNX3 (runt related transcription factor 3)
- GATA3 (GATA binding protein 3)
- OPA1 (OPA1, mitochondrial dynamin like GTPase)
- PCK1 (phosphoenolpyruvate carboxykinase 1)
- IGF2 (insulin like growth factor 2)
- EP300 (E1A binding protein p300)
- A0A8V0XY91
- AMBRA1 (autophagy and beclin 1 regulator 1)
- RASAL3 (RAS protein activator like 3)
- ANXA1 (annexin A1)
- TYK2 (tyrosine kinase 2)
- SOX12 (SRY-box 12)
- IL15 (interleukin 15)
- CD5 (CD5 molecule)
- FADD (Fas associated via death domain)
- ZMIZ1 (zinc finger MIZ-type containing 1)
- RHOH (ras homolog family member H)
- RASGRP1 (RAS guanyl releasing protein 1)
- IL12A (interleukin 12A)
- ABL1 (ABL proto-oncogene 1, non-receptor tyrosine kinase)
- LOC107050724 (proto-oncogene vav-like)
- PRKCQ (protein kinase C theta)
- CAV1 (caveolin 1)
- PTPN22 (protein tyrosine phosphatase non-receptor type 22)
- SHH (sonic hedgehog)
- JAK2 (Janus kinase 2)
- ZBTB7B (zinc finger and BTB domain containing 7B)
- ICOS (inducible T cell costimulator)
- NCK1 (NCK adaptor protein 1)
- IGFBP2 (insulin like growth factor binding protein 2)
- RAG1 (recombination activating 1)
- NCKAP1L (NCK associated protein 1 like)
- PRKCZ (protein kinase C zeta)
- BRD2 (bromodomain containing 2)
- HHLA2 (HHLA2 member of B7 family)
- HSPH1 (heat shock protein family H (Hsp110) member 1)
- IHH (indian hedgehog)
- CD3E (CD3 epsilon subunit of T-cell receptor complex)
- IL12B (interleukin 12B)
- DUSP10 (dual specificity phosphatase 10)
- TFRC (transferrin receptor)
- PIK3R6 (phosphoinositide-3-kinase regulatory subunit 6)
- CD28 (CD28 molecule)
- IL6ST (interleukin 6 signal transducer)
- PPP1R36 (protein phosphatase 1 regulatory subunit 36)
- CD81 (CD81 molecule)
- A0A8V0YNK0
- DOCK8 (dedicator of cytokinesis 8)
- BCL6 (BCL6 transcription repressor)
- IL2RA (interleukin 2 receptor subunit alpha)
- RARA (retinoic acid receptor alpha)
- IGF1 (insulin like growth factor 1)
- NFKBIZ (NFKB inhibitor zeta)
- PTPRC (protein tyrosine phosphatase, receptor type C)

GO term: positive regulation of T cell activation
Any process that activates or increases the frequency, rate or extent of T cell activation.
Identifier: GO:0050870
Synonyms: positive regulation of T lymphocyte activation; positive regulation of T-cell activation; positive regulation of T-lymphocyte activation; up regulation of T cell activation; up-regulation of T cell activation; upregulation of T cell activation
Parent terms: is a regulation of T cell activation; is a positive regulation of lymphocyte activation; is a positive regulation of leukocyte cell-cell adhesion
Regulates: positively regulates T cell activation
Child terms with annotated genes: T cell costimulation (8); positive regulation of T cell proliferation (24); positive regulation of T cell differentiation (28); positive regulation of alpha-beta T cell activation (21); positive regulation of gamma-delta T cell activation (2); positive regulation of establishment of T cell polarity (2); positive regulation of T cell activation via T cell receptor contact with antigen bound to MHC molecule on antigen presenting cell (1)
